Disease: Papillary adenoma
Species: Homo sapiens
Database: DisGeNET, curated associations
UMLS: C0205650
Class: Neoplastic Process

Associated genes (36):
- ALOX5 (arachidonate 5-lipoxygenase): score 0.30; CTD; 1 papers
- APC (APC regulator of Wnt signaling pathway): score 0.30; CTD; 5 papers
- ATP1A1 (ATPase Na+/K+ transporting subunit alpha 1): score 0.30; CTD; 2 papers
- ATP2A3 (ATPase sarcoplasmic/endoplasmic reticulum Ca2+ transporting 3): score 0.30; CTD; 1 papers
- ATP2B3 (ATPase plasma membrane Ca2+ transporting 3): score 0.30; CTD; 1 papers
- BCL2 (BCL2 apoptosis regulator): score 0.30; CTD; 2 papers
- BCL2L1 (BCL2 like 1): score 0.30; CTD; 1 papers
- CACNA1D (calcium voltage-gated channel subunit alpha1 D): score 0.30; CTD; 2 papers
- CTNNB1 (catenin beta 1): score 0.30; CTD; 2 papers
- CYP1B1 (cytochrome P450 family 1 subfamily B member 1): score 0.30; CTD; 1 papers
- GJA1 (gap junction protein alpha 1): score 0.30; CTD; 1 papers
- GJB1 (gap junction protein beta 1): score 0.30; CTD; 1 papers
- IGF1 (insulin like growth factor 1): score 0.30; CTD; 1 papers
- KCNJ5 (potassium inwardly rectifying channel subfamily J member 5): score 0.30; CTD; 2 papers
- KRAS (KRas proto-oncogene, GTPase): score 0.30; CTD; 4 papers
- MTRR (5-methyltetrahydrofolate-homocysteine methyltransferase reductase): score 0.30; CTD; 1 papers
- MUC2 (mucin 2, oligomeric mucus/gel-forming): score 0.30; CTD; 1 papers
- NF1 (neurofibromin 1): score 0.30; CTD; 1 papers
- PRL (prolactin): score 0.30; CTD; 2 papers
- PTMA (prothymosin alpha): score 0.30; CTD; 1 papers
- SELENOP (selenoprotein P): score 0.30; CTD; 1 papers
- SLC19A1 (solute carrier family 19 member 1): score 0.30; CTD; 1 papers
- TCN2 (transcobalamin 2): score 0.30; CTD; 1 papers
- TP53 (tumor protein p53): score 0.30; CTD; 1 papers
- TSHR (thyroid stimulating hormone receptor): score 0.30; CTD; 1 papers
- TXNRD1 (thioredoxin reductase 1): score 0.30; CTD; 1 papers
- VHL (von Hippel-Lindau tumor suppressor): score 0.30; CTD; 1 papers
- AIP (AHR interacting HSP90 co-chaperone): score 0.30; CTD; 1 papers
- ABCG2 (ATP binding cassette subfamily G member 2 (JR blood group)): score 0.30; CTD; 1 papers
- SUZ12 (SUZ12 polycomb repressive complex 2 subunit): score 0.30; CTD; 1 papers
- AMACR (alpha-methylacyl-CoA racemase): score 0.30; CTD; 1 papers
- TRPM7 (transient receptor potential cation channel subfamily M member 7): score 0.30; CTD; 1 papers
- MIR144 (microRNA 144): score 0.30; CTD; 1 papers
- MIR345 (microRNA 345): score 0.30; CTD; 1 papers
- MIR425 (microRNA 425): score 0.30; CTD; 1 papers
- MIR497 (microRNA 497): score 0.30; CTD; 1 papers
